Compound: PD021131
Species: Homo sapiens
Database: Probes & Drugs

Targets (5):
- PTGER1 (prostaglandin E receptor 1): cellular pActivity 7.75
- PTGER2 (prostaglandin E receptor 2): biochemical pActivity 7.23; cellular pActivity 8.05
- PTGER3 (prostaglandin E receptor 3): cellular pActivity 8.3
- PTGER4 (prostaglandin E receptor 4): biochemical pActivity 9.64; cellular pActivity 8.51
- PTGIR (prostaglandin I2 receptor): cellular pActivity 6.58
